Organism: Caenorhabditis elegans
Source: Gene Ontology annotations
Aspect: molecular function
Evidence codes: IBA biological aspect of ancestor

Genes annotated directly (1):
- inpp-1 (Inositol polyphosphate-related phosphatase domain-containing protein): enables, IBA

GO term: phosphatidylinositol-3,4,5-trisphosphate 5-phosphatase activity
1,2-diacyl-sn-glycero-3-phospho-(1D-myo-inositol-3,4,5-trisphosphate) + H2O = 1,2-diacyl-sn-glycero-3-phospho-(1D-myo-inositol-3,4-bisphosphate) + phosphate.
Identifier: GO:0034485
Parent terms: is a phosphatidylinositol trisphosphate phosphatase activity; is a phosphatidylinositol phosphate 5-phosphatase activity
